Organism: Saccharomyces cerevisiae S288C
Source: Gene Ontology annotations
Aspect: biological process
Evidence codes: IBA biological aspect of ancestor; IGI genetic interaction; IMP mutant phenotype; IPI physical interaction

Genes annotated directly (7):
- AFR1 (Afr1p): involved in, IMP (part of mating) PMID:18552279
- FMP45 (Fmp45p): involved in, IBA
- GLE2 (RNA export factor GLE2): involved in, IMP PMID:28776765
- SLI15 (Sli15p): involved in, IMP PMID:17652458
- SUR7 (Sur7p): involved in, IBA
- SYP1 (Syp1p): involved in, IGI with CDC10 PMID:18791237; IGI with CDC3 PMID:18791237; IGI with RTS1 PMID:18791237; IMP PMID:18791237; 3 more
- YNL194C (uncharacterized protein): involved in, IBA

Further genes annotated to more specific terms (36):
ASR1, BEM3, BNI5, BUD4, CBF2, CDC10, CDC11, CDC12, CDC24, CDC3, CDC42, CEP3, CLA4, CTF13, DMA1, DMA2, ELM1, GIC1, GIC2, GIN4, ICE2, KCC4, NAP1, PCL1, PCL2,
PKC1, RGA1, RGA2, RGD1, RGD3, RHO1, RTS1, SHS1, SKP1, SPR28, VHS2

GO term: septin cytoskeleton organization
A process that is carried out at the cellular level which results in the assembly, arrangement of constituent parts, or disassembly of cytoskeletal structures comprising septin complexes and their associated proteins.
Identifier: GO:0032185
Synonyms: septin cytoskeleton organisation
Parent terms: is a cytoskeleton organization
Child terms with annotated genes: septin ring organization (36); septin collar organization (1)
